Gene set: AR
Species: Homo sapiens
Database: Harmonizome dataset Pathway Commons Protein-Protein Interactions
Description: androgen receptor. The androgen receptor gene is more than 90 kb long and codes for a protein that has 3 major functional domains: the N-terminal domain, DNA-binding domain, and androgen-binding domain. The protein functions as a steroid-hormone activated transcription factor. Upon binding the hormone ligand, the receptor dissociates from accessory proteins, translocates into the nucleus, dimerizes, and then stimulates transcription of androgen responsive genes. This gene contains 2 polymorphic trinucleotide repeat segments that encode polyglutamine and polyglycine tracts in the N-terminal transactivation domain of its protein. Expansion of the polyglutamine tract causes spinal bulbar muscular atrophy (Kennedy disease). Mutations in this gene are also associated with complete androgen insensitivity (CAIS). Two alternatively spliced variants encoding distinct isoforms have been described. [provided by RefSeq, Jul 2008] (NCBI Entrez Gene Database, 367)
Link: http://www.ncbi.nlm.nih.gov/gene/367
Set type: interacting protein
Association: protein-protein associations from low-throughput or high-throughput protein-protein interaction data
Measurement: association by data aggregation

Genes (355):
ABL1, WIPI1, RAD9A, FLNA, HMGB2, UBC, RNASEL, CRK, CDK7, GTF2H1, HDAC2, ZMIZ1, RREB1, NELFCD, CTNNBIP1, DDB2, CHD8, RANBP9, YES1, ATF2, GTF2F2, HSH2D, RAC3, VAV2, EP300,
SIN3B, JMJD1C, XRCC6, SFPQ, UBE3A, PNRC2, FGR, USP12, SELENBP1, NCOR2, TGFB1I1, RNF6, KAT2B, ERG, RNF2, PIK3R3, SIRT3, USP10, SH2D1A, POU2F2, CEBPA, CAV1, MAPK8, STAP1, REL,
NLRP10, SIRT4, DCC, MAPK3, MAK, UBE2I, KDM4A, GNAZ, NR3C2, SIN3A, SPOP, GTF2F1, APPBP2, CTNNB1, RASA1, COPS2, SREBF1, SHC4, RBL1, TNS1, SMARCA4, SMAD1, LYN, JUN, PMEPA1,
TOP1, CALM1, CCNH, PLCG2, ABL2, SP1, NR0B1, STUB1, PSMC3, PIK3R2, DAXX, SHC3, BLNK, PRDX1, CDK9, ZBTB7A, HDAC3, RUNX2, SUMO1, HNF4A, SPDEF, GSN, PELP1, AURKA, SMARCA2,
GRAP2, NDE1, PIAS1, ZMIZ2, VAV1, WDR77, SHC1, TSPY1, AKT1, ARID5A, ETS1, CDK1, TCF4, RBAK, MED12L, EZH2, PPID, SIRT1, MLH3, KMT2D, PATZ1, EGFR, HDAC4, NISCH, NR3C1,
KAT5, TLE5, SMARCE1, RAD54L2, IARS1, PIAS4, PAK6, HRAS, KIF1A, HIF1A, MAPK14, KDM6A, CDK5, E2F1, ZNF318, MED1, RNF14, NCOA2, IDE, POU5F1, BTK, CDC37, SRCAP, TBP, CASP3,
NONO, DCAF6, HCK, EED, IL6ST, KAT7, DNAJA1, CUL4B, LATS2, GTF2H3, PTGES3, NR0B2, GAPDH, TCF20, ASXL1, NCOA1, SRY, YWHAH, NR2C2, NR2C1, CASP7, PRMT1, APPL1, AHR, RNF20,
ETV5, KDM4D, SIAH2, FES, SLC25A4, SETD7, FOXA1, PIAS2, GSK3A, PPP5C, MYBBP1A, VAV3, RAN, POU2F1, PTPN11, SOCS3, COX5B, ACTB, NR5A1, APOL2, SMAD3, MED24, DENND5A, PRKCA, FOXO1,
SART3, TAB2, ADAM10, CTDSP2, TNS4, RACK1, NSD1, NCOR1, HDAC1, PHB1, ZBTB32, SH2D1B, SIRT5, STAT3, GNG2, MED14, PRKCB, CASP1, SMAD4, HDAC7, LCOR, CCND1, FGF8, FKBP4, CDC25A,
GNAI1, POLR2A, PIK3R1, RNF4, SUZ12, GRB2, KDM1A, HSPB2, CUL2, SIRT2, ZBTB16, GRIP1, CDC25B, BRD4, TAF1, PAX6, NCOA6, TDG, TBL1XR1, PIAS3, HSP90AA1, PSPC1, NFKB1, SIRT7, NRIP1,
SOCS6, TP53, TRIM68, KLK2, NCOA4, SKP2, KLK3, BRD3, TMF1, PXN, GADD45GIP1, GSK3B, ASH2L, SVIL, GNAI2, PARP1, CDK6, ERCC3, MDN1, SRC, RELA, CASP8, KDM3A, HIPK3, KDM5B,
SMARCD1, HSPA1B, ZBTB1, PRKDC, FKBP5, RAF1, LCK, BLK, PARK7, GNAO1, E2F4, IFI16, REPS2, NCOA3, TSG101, SH2D3C, CREBBP, RUVBL1, TRIM24, SHB, YWHAQ, BTG2, PNRC1, RB1, GTF2H2,
GRB7, HMGB1, FHL2, BRCA1, PTK6, DNAJC7, TNK2, VCP, ERCC2, ESR1, KMT2A, PTEN, SYK, SIRT6, CEBPB, INPPL1, GNB1, TRIP4, DAP3, SUMO2, KIFAP3, RUNX1, CCNE1, ZNF451, MAGEA11,
NSD2, XRCC5, CALR, EFCAB6, PA2G4, PRPF6, MATK, GAK, HSP90AB1, VHL, UXT, RCHY1, BAG1, USP26, PSMC3IP, TGIF1, PKN1, FER, SMARCC1, BMI1, DDC, MAPK1, PLCG1, RNF40, BRD2,
MDM2, SHE, GNAI3, TADA3, SH2D2A
